negative regulation of low-density lipoprotein particle clearance
Sus scrofa, Gene Ontology annotations

Any process that decreases the rate, frequency or extent of low-density lipoprotein particle clearance. Low-density lipoprotein particle clearance is the process in which a low-density lipoprotein particle is removed from the blood via receptor-mediated endocytosis and its constituent parts degraded.

Identifier: GO:0010989
Parent terms: is a negative regulation of lipoprotein particle clearance; is a regulation of low-density lipoprotein particle clearance
Regulates: negatively regulates low-density lipoprotein particle clearance
Aspect: biological process
Evidence codes: IBA biological aspect of ancestor; IEA electronic annotation

Genes annotated directly (4):
- MYLIP (myosin regulatory light chain interacting protein): involved in, IEA
- PCSK9 (proprotein convertase subtilisin/kexin type 9): involved in, IEA
- IL19 (interleukin 19): involved in, IEA
- APOC3 (apolipoprotein C3): involved in, IBA; IEA
